# PMC3958134-tx400402j Si 004.xlsx-PS down-Unnamed 4

Organism: Homo sapiens
Source: Enrichr library Rummagene signatures
Set type: gene sets mined from supplementary tables of open-access papers
Resource: https://rummagene.com/

Labelled down (71):
VCAM1, DAZ1, KIF13A, MOSMO, RSPO2, KCND2, KCNJ13, SALL3, YPEL2, FZD2, GLIS3, MFAP3L, F2RL2, SOX1, TBC1D30, PRSS23, SCUBE2, DAZL, SLC6A8, DENND1B, USP49, FYB2, CXCR4, NAV1, CNTN2,
TMEM74, NR2F2, CA4, CCDC136, NRIP3, SHISA2, H2BC13, DAZ2, SOX11, ATP9A, RGMA, DAZ3, LIM2, LRRC3B, ECPAS, SALL4, ZNF385B, HES5, ZNF503, ZFYVE16, ZPLD1, SIX3, IGFBP3, MAMDC2, NRG1,
TOX3, SALL2, DAZ4, DLL1, H2AC4, FZD5, STOX1, SFRP2, H2BC5, SLC6A16, RASSF10, SMOC1, SFRP1, H2AC8, PTX3, WNT5B, DLK1, FEZF2, SOCS3, GADD45G, NR2E1

Study: PMC3958134
